GO term: kainate selective glutamate receptor complex
Species: Xenopus tropicalis
Database: Gene Ontology annotations
Description: An assembly of four or five subunits which form a structure with an extracellular N-terminus and a large loop that together form the ligand binding domain. The C-terminus is intracellular. The ionotropic glutamate receptor complex itself acts as a ligand gated ion channel; on binding glutamate, charged ions pass through a channel in the center of the receptor complex. Kainate receptors are multimeric assemblies of GluK1-3 (also called GluR5-7), GluK4 (KA1) and GluK5 (KA2) subunits.
Identifier: GO:0032983
Parent terms: is a ionotropic glutamate receptor complex; is a potassium channel complex; is a sodium channel complex
Aspect: cellular component
Evidence codes: IBA biological aspect of ancestor

Genes annotated directly: part of, IBA (5):
- grik1 (glutamate receptor, ionotropic, kainate 1)
- grik4 (glutamate receptor, ionotropic, kainate 4)
- grik5 (glutamate receptor, ionotropic, kainate 5)
- grik2 (glutamate receptor, ionotropic, kainate 2)
- grik3 (glutamate receptor, ionotropic, kainate 3)
